# HEK 293T

Organism: Homo sapiens
Source: Enrichr library NCI-60 Cancer Cell Lines
Set type: genes highly expressed in a cancer cell line relative to other lines
Resource: http://biogps.org/downloads/

Genes (529):
EDRF1, SETD6, ABCB7, ZNF34, PLAC1, PTPN13, VPS13A, SRSF5, SLC30A9, CROCCP2, CDC25A, WDR73, HMGN5, TGIF2, SP2, IQCB1, TRAPPC8, PRP4K, SENP3, MARS1, ZNF783, NSL1, TOP3B, TBP, BEX4,
ARID3B, RBM28, OGT, RNF40, CCNL1, FIRRM, EIF3A, SCML2, ZNF211, FNBP4, THUMPD2, RBMX2, IFT74, PRKAA2, POLQ, EXOSC9, ZNF282, CEP164, ATP5MC2, ASTE1, BSDC1, DXO, ZNF451, MRPS14, DPH5,
ZNF204P, OVGP1, YTHDF2, STX12, MID2, USP16, VBP1, CBS, DCP2, DCAF15, MED9, ZSCAN12, ZNF292, PMF1, RMND5A, WDR19, NDUFB8, USP1, MYL5, ZW10, SNIP1, NKTR, BUB3, HPRT1, PEF1,
SAXO6, AUNIP, USP24, MOSPD2, SFPQ, FEM1B, PPP1R8, DIS3, ZNF79, THUMPD1, RSF1, MKRN2, CHKB, PUM1, HECW1, DYNC2H1, NEK1, TBCE, INTS7, ZZZ3, LZTFL1, MAPRE2, RAD17, EN2, PKN2,
CCDC59, CDC7, NOP14, CALCB, STAB1, CA1, MBIP, PRRC2C, RPS2, ZNF764, CEP57, SRSF7, PAXBP1, NAA40, NUP43, NGDN, RLF, HEY1, TMEM80, RPA2, ALG6, SEC63, DOCK9, SMARCC1, DNAJC8,
RASSF1, PNISR, RAD54L2, EFHC1, DHFR, SERBP1, CNOT4, RPL31, TIMM9, CDC23, TM2D1, PRMT3, RBM5, HS2ST1, NCKIPSD, XIST, PAXIP1, RAD9A, ARHGAP19, LUC7L3, SON, RAC3, BCOR, DGCR8, ADAM29,
KMT2D, TCEAL1, ARIH2, ZNF623, CMC4, RPRD1A, BTN2A3P, BRCA2, PRELID3A, RBM26, MINDY3, ATF3, TARBP1, CDC5L, ORC1, PRR14, SF3B1, ERC2, EOLA1, ATG2B, DNAL4, ZNF281, TJAP1, CCDC181, L3MBTL1,
YTHDC2, EP300, AIRIM, RAD51AP1, ZNF638, EXO1, COX11, LRRC14, COQ7, PPIG, CENPQ, CHD1L, TRIM52, BLM, DARS1, CRELD1, SLC9A5, DZIP3, RBM15, AASDHPPT, KDM4C, DCLRE1A, CASP8AP2, ALMS1, ENOX2,
SMC2, GLMN, RIOX2, HNRNPD, TMA16, ZNF212, CEP290, SMC3, TSNAXIP1, WDR48, KLF12, CTH, ESS2, TAF5L, ST13, NCAPH2, MRS2, DDX11, CLK4, SDF2L1, AGK, RBM41, FOXC1, TAF5, ILKAP,
MED23, CCNG1, LINS1, TMEM183A, TSC22D3, TTC12, PRPSAP2, CLK2, RFWD3, NKAPD1, DOCK3, DDX21, SRSF11, HOXD13, DYNC2I1, CRYZL1, PIBF1, SLC25A14, GEMIN2, MAP2K5, SLC25A36, RAD54L, JUN, C1orf50, BRD4,
TRAIP, ATAD2B, SCML1, ZNF768, SIGMAR1, TEDC2, CREBZF, RSBN1, SRRM2, CA5BP1, PNN, CALCA, GCFC2, SETX, RMND5B, MANF, RADX, CLASRP, SRSF10, PDIA4, TOP2B, S100PBP, TAF6L, ITGB3BP, EIF4E2,
ZNF154, FLJ11292, MAN2C1, SKIC8, THOC2, PI4KA, TSPYL1, NHLRC2, ETAA1, ZFAND1, COIL, ZNF33B, SCYL3, HSP90B1, GGPS1, DMTF1, ZC3H14, HSF2, MTF2, NEUROD2, RAB11FIP2, OBI1, PALB2, TMEM254, COPS3,
ACSBG2, HAUS3, NELFA, SETD4, SCAPER, DRG2, AMBRA1, CYP27B1, GTF2H2B, MLLT3, GMNN, LRRC40, RABGGTB, MCM9, EOLA2, PAPOLA, RBL1, ARID4B, PLK4, SIRT1, RAD52, CA5B, XPA, ZNF767P, PAN2,
HAUS6, MIS18A, VAMP2, ABCD4, PTBP2, EMD, EIF1B, MATR3, NUS1P3, CAMLG, HUS1, RALGAPA1, ZRSR2, KLHL22, FAM169A, ASNSD1, PIDD1, DCAF17, CKB, SRBD1, HOOK1, ELAVL2, CDT1, HLA-DOA, EXOSC7,
RAPGEF6, TRDMT1, LRIG2, ZNF500, EMC9, KIAA0753, HTATSF1, TIPIN, ZNF518A, NFRKB, NUP133, KHDRBS1, C1orf35, DIDO1, FBXL12, METTL16, ARID4A, RBBP6, ASIC1, POU4F1, POLR1HASP, TNPO2, MTA1, U2SURP, RWDD1,
PCMT1, PURA, STAG2, PDZRN4, B9D1, RBBP4, CHUK, ABITRAM, ACADM, MECP2, HEMK1, MAGOH2P, PCOTH, HEATR3, TRPC1, EZH1, ZIC3, CHEK1, NCBP3, PEX1, PLAGL1, HEATR1, BRAP, TRIM23, URB2,
IL1A, MPI, ZNF268, PCDH9, ZNF24, H3C2, SUPT3H, MED6, TPR, RPAP3, SPATA6, TAF1A, SPEN, MRE11, STEEP1, POGLUT1, ANKRD40, ZNF654, RFC5, TOPORS, ZNF322P1, SIK3, CSPG5, U2AF2, KATNA1,
FKBPL, PRPF38B, PRDM10, ZNF180, AASS, WASF1, CEP135, DDX50, TRMT13, CFDP1, FAM193B, CMKLR1, TOMM20, MIS12, LOC100288387, MBD4, NUFIP1, DET1, PNMA8A, KDM3A, YTHDC1, LUC7L, MLLT10, UTP14A, UIMC1,
RNASEH2B, CCDC28A, RC3H2, DYNC2LI1, DDX17, SF3A2, ELF2, CCNJ, FUBP1, TGDS, BNIP1, DDX39B, NAA16, PLIN1, MLN, RUFY1, HNRNPDL, RSRC2, UPF3B, RIF1, HIRIP3, RUNDC3B, AGTPBP1, AVIL, ACADL,
ZNF529, PSMC3IP, NEK4, MRPS31, CDC42BPA, AKAP7, BCLAF1, ODR4, PARP2, ING3, NVL, IFT27, IMPACT, IFT56, MORC3, CCNT2, ZMYM1, DOP1A, ACVR2B, DTNA, LUC7L2, ALG13, PRPF39, KCNJ4, TOP3A,
SCLY, PIGA, TMEM39A, WDHD1, WDR47, ZNF3, RPL3, MTRF1L, CHTOP, ACBD3, TARDBP, GPATCH1, METTL3, NEIL1, RNF138, OR7E156P, CENPC, DHRS7B, SMARCB1, SULT4A1, CHAF1A, KMT2A, CFAP69, ATP6V0A2, CLK1,
CEP83, MTMR1, RPL10, MTR
